Organism: Homo sapiens
Source: GTRD 20.06
Method: at least one ChIP-seq meta-cluster of the factor in the promoter, -1000 to +100 bp from the transcription start site

Bound genes (2):
- AL358781.1
- SEC61A2 (SEC61 translocon subunit alpha 2)

Factor: DKK1 (dickkopf Wnt signaling pathway inhibitor 1)
